Set: NCIH1573
Species: Homo sapiens
Database: Harmonizome dataset CCLE Cell Line Gene CNV Profiles
Description: disease: adenocarcinoma (lung primary) (Cell Line Ontology, CLO_0008002)
Set type: cell line
Association: gene-cell line associations by copy number variation of gene across cell lines
Measurement: copy number variation by microarray

High copy number (493):
SLC28A2, CST5, CST1, CST4, ANKRD20A9P, CST2, GGTLC1, SLC6A2, LINC00442, CTTNBP2, CES1P2, FLJ33581, TUBA3C, RNU6-52P, LINC00421, ANKRD26P3, TPTE2, CLRN3, MKI67, PTPRE, FOXI2, FOXA2, LINC00261, LOC284788, GZF1,
CST3, LINC00656, NAPB, NXT1, CST9, CST13P, CSTL1, CST11, CST9L, CST8, SSTR4, CD93, THBD, C1D, CES1P1, BMPR2, WNT2, ASZ1, CFTR, ST7-OT3, SLC4A5, DCTN1-AS1, DCTN1, ELAVL4, SUFU,
ARL3, TRIM8, SYNDIG1, PPP1R3A, PHLDA1, ST7-AS2, WBP1L, SFXN2, ARSB, GLIS2, SNED1, PPP1R7, MTERF4, KIZ, NKX2-4, MIR3666, HMGN5, MPC1L, ATP6AP2, MED14, CXorf38, XRN2, LOC100507501, TFAP4, SRL,
LINC01168, ST7-OT4, ST7-AS1, ST7, EDIL3, INSM1, RALGAPA2, MDFIC, KRT18, KRT8, TFEC, FCHO2, FARP2, HDLBP, SEPTIN2, ANO7, PASK, CAV1, CAV2, MET, SERPINE3, MIR5693, INTS6, NKX2-2, PAX1,
FOXP2, LINC01432, BRWD3, CFAP61, CAPZA2, SSBP2, TES, USB1, ZNF319, MMP15, CFAP263, SPMIP8, CFAP20, CNGB1, MGAT4C, VOPP1, LANCL2, PRSS54, LINC01446, ADGRF5, AGBL4, KCTD16, HPVC1, CSNK2A2, IRAK1,
HCFC1, MECP2, TMEM187, MIR3202-1, MIR718, MIR3202-2, EGFR-AS1, EGFR, TFG, ADGRG7, TBC1D30, VSTM2A, VSTM2A-OT1, GNS, ADAMTS7P1, GOLGA6L10, PRKG1-AS1, DKK1, CARMN, MIR143, MIR145, CSNK1A1, DNAJC12, RIOX2, CRYBG3,
MIR3125, DIO1, IFT25, YIPF1, TRIB2, MIR1297, SETD3, CCDC85C, CCNK, GRB10, HHIPL1, SEC61G, MIR100, MIRLET7A2, MIR4781, TMEM59, LDLRAD1, OR8B4, SNTG2, COL5A2, OR8D4, OR6X1, OR6T1, OR4D5, TMEM225,
OR6M1, OR10S1, OR8B2, OR8B3, OR8D2, OR10G7, OR10G8, OR10G4, OR10G9, OR8G5, OR8G1, OR8D1, VWA5A, TCEANC2, OR8B8, CYRIA, FYRD1, PANX3, SPA17, SIAE, BLID, CYP46A1, SENCR, FLI1, KCNJ1,
KCNJ5-AS1, KCNJ5, TP53AIP1, ARHGAP32, DOC2GP, SNX19, OR8B12, OR8A1, RNF169, XRRA1, GUSBP15, RPS6KB2, GPR152, CORO1B, PTPRCAP, TBCEL, USP2-AS1, MIR125B1, MIR100HG, C1QTNF5, THY1, MFRP, RNF26, USP2, MCAM,
NECTIN1, CDK2AP2, CABP2, PITPNM1, AIP, NDUFV1, GSTP1, BARX2, NEU3, NFRKB, TMEM45B, ADAMTS15, APLP2, ST14, FAM124A, PRDM10-DT, SPCS2, CABP4, TMEM134, SORL1, MIR759, PCDH8, TPBGL, MIR4493, PAPOLA,
LOC341056, BSX, HSPA8, CLMP, ADAMTS8, ZBTB44, GRAMD1B, AK7, HYLS1, PUS3, DDX25, PATE4, STT3A, ACRV1, CHEK1, PATE1, PATE2, EI24, PATE3, FEZ1, OR8G2P, CDON, SMA4, GTF2H2B, SMN2,
SMN1, SERF1A, SERF1B, TMPRSS13, FXYD6, FXYD2, FXYD6-FXYD2, PRDM10, NHERF4, NLRX1, ABCG4, DRC12, VPS11, DPAGT1, HINFP, H2AX, HMBS, C2CD2L, HYOU1, SLC37A4, CBL, LOC283214, JHY, ESAM, VSIG2,
MSANTD2, ZNF202, UBASH3B, MIR4492, UPK2, CXCR5, BCL9L, SCN3B, NRGN, RPUSD4, GSEC, ROBO4, ROBO3, SIRAL1, SRPRA, TIRAP, FOXRED1, DCPS, TMEM218, HEPN1, HEPACAM, CCDC15, OR2AT4, PRKG1, ARRB1,
MIR326, CKAP5, DDX6, TREH, PHLDB1, KIRREL3-AS2, DYNC1H1, TRIM29, SC5D, SERPINH1, MOGAT2, MAP6, RPS25, TRAPPC4, MIR3656, RPL23AP64, SLCO2B1, GRIK4, LINC00462, RCBTB2, CRTAM, IFNGR2, PKNOX2, ST3GAL4, MIR4697,
IGSF9B, MIR3167, KIRREL3-AS3, IFNAR1, TECTA, ACTN2, CYSLTR2, GDPD5, CES1, IFT46, ARCN1, CTNNA3, LPAR6, TMEM50B, TLCD5, LOC649133, POU2F3, DDX1, SLC37A2, SNORD15B, RPS3, SNORD15A, KLHL35, MPZL3, MPZL2,
SCN2B, JAML, CD3E, SCN4B, BEND3P3, UVRAG, TMPRSS4, CD3D, IL10RA, DGAT2, SPATA19, B3GAT1, B3GAT1-DT, CD3G, UBE4A, ATP5MG, LOC100128239, THYN1, ACAD8, JAM3, NCAPD3, OAF, SMIM35, KIRREL3, L1CAM,
SSR4, ABCD1, SRPK3, BCAP31, PLXNB3, IDH3G, PDZD4, CENATAC, LOC100131626, TTC36, TMEM25, VPS26B, FOXR1, POTEG, LINC01193, RENBP, NAA10, AVPR2, ARHGEF12, OR7E156P, ETS1, PDPR, GLB1L3, LOC647859, GTF2H2,
ARHGAP4, RB1, CPT1A, POTEM, NAIP, NOX5, KMT2A, RAP2A, ADAMTS1, ADAMTS5, MIR4759, NF1P2, SFTPA1, GUSBP3, GAS6-DT, GAS6, MRPL21, RNF113B, AKR7A2, MBNL2, LOC100507424, RHNO1, FOXM1, SWINGN, LINC00552,
GRK1, TMEM255B, GAS6-AS1, ATP4B, MIR3170, TFDP1, IPO5, SLC66A1, EMC1, AKR7A3, MRTO4, LOC100506730, PCCA-AS1, CHAMP1, LINC00359, TMTC4, ITFG2, NRIP2, FKBP4, GLB1L2, MIR2681, SPACA7, OXGR1, GGACT, AKR7L,
SLC15A1, SOX1, STK24, OPCML, MIR4705, TULP3, ZIC2, ZIC5, MYCNOS, MYCN, PLEKHM1P1, LAMP1, GRTP1, CUL4A, DCUN1D2, SLC9D1, CDC16, UPF3A

Low copy number (1694):
ABI1, TRERF1, NWD1, CAPN11, LINC01512, DRD2, DUS2, DDX28, UGT2B7, ADGRE1, ZNF250, TNRC6B, EMB, RHBDL1, RHOT2, RAB40C, WFIKKN1, JMJD8, WDR90, LOC100422737, CRYZ, THSD7A, METTL26, MCRIP2, STUB1,
XRCC6P5, NXPH1, GNA11, TRIO, CRHR1, MACROD2-AS1, ALPK2, ATXN8OS, PRKN, CD48, DIS3L, PRKAG2, MRPL14, TMEM63B, LINC01018, UBE2QL1, MED10, SLC6A18, SLC6A19, SNORD123, SNHG18, TAS2R1, MIR4457, CLPTM1L, LINC03040,
TAFA1, SRD5A1, TENT4A, LINC02145, CCT5, MARCHF6, CMBL, SLC6A3, ANKRD33B, MTRR, FASTKD3, MIR4635, CTSE, IRX1, NSUN2, LINC01020, ROPN1L, SDHAP3, SLC12A7, CFAP90, LOC100506688, NKD2, LINC01019, BASP1-AS1, NFKBIE,
MIR4647, SLC35B2, TMEM151B, HSP90AB1, SLC29A1, ATPSCKMT, DAP, MRPL36, SPATS1, MIR4642, MIR4458, MIR4636, KLHL1, IRX2-DT, SYT11, MIR4278, ZNF622, BASP1, DRC5, MIR4277, LOC728613, NDUFS6, ICE1, LPCAT1, CDC5L,
SLFN11, HCRTR2, GFRAL, IRX2, PRDM9, LOC401177, TERT, LOC100130744, EXOC3-AS1, OTULINL, AARS2, SLC9A3-OT1, MIR4456, EXOC3, SLC9A3, IRX4, RNU4ATAC, MIR4641, SLFN12, DDX11L10, NETO1, LOC442132, PMCHL1, APOBEC2, OARD1,
TSPO2, TREML1, TREM2, TREML3P, TREML5P, TREML4, TREM1, NCR2, MIR4637, LMF1, ANKH, FBXL16, CCDC78, CIAO3, METRN, HAGHL, ANTKMT, PDCD6, AHRR, HOMER2, TREML2, SACK1B, MIR4458HG, IL7, SLFN13,
FOXP4, TDRG1, DNAH5, NRG1, HAMP, USF2, LSR, LRRC14B, NFYA, UNC5CL, PRR25, GNG13, OTULIN, WDR24, BAG2, RAB23, GUSBP4, UPK1A, UPK1A-AS1, ETV2, ZBTB32, COX6B1, ADAMTS16, TMEM147, LOC100506469,
GAPDHS, ATP4A, HAUS5, RBM42, PROSER3, LIN37, ARHGAP33, PRODH2, HSPB6, U2AF1L4, PSENEN, IGFLR1, CLASP1, MLXIP, LINC00951, PGK2, CRISP3, CRISP2, GLYATL3, RHAG, C6orf141, COL21A1, FAM187B, PLEKHG4B, MOCS1,
MIR586, HPN, FXYD3, ZNF792, SCN1B, FXYD7, FXYD1, LGI4, GRAMD1A, WDR87, LOC644554, HPN-AS1, BEND6, ZNF781, ZFP30, ZNF607, ZNF540, ZNF571-AS1, ZNF571, ZNF573, ZNF569, LRFN3, POLR2I, WDR62, NPHS1,
HCST, KMT2B, TYROBP, GUCA1B, MRPS10, HLA-DRB1, RUNX2, FFAR2, IL17F, IL17A, MIR206, MIR133B, DIABLO, B3GNT4, VPS33A, BMP5, MCM3, EFHC1, PAQR8, CRISP1, MMUT, CENPQ, LOC730101, TBCB, COX7A1,
GSTA7P, ZNF565, ZNF146, IQSEC1, ENPP4, ENPP5, DEFB112, DEFB113, DEFB110, DEFB133, DEFB114, GUSBP10, DIAPH2, PLA2G7, ANKRD66, SLC25A27, TDRD6, ZNF716, MIR5196, KCNK16, IL31, MIR662, TFAP2D, TACR3, SBSN,
KRTDAP, DMKN, FXYD5, ZNF527, ZNF793, ZNF570, DPF1, THAP8, CLIP3, ALKBH6, SDHAF1, NFKBID, APLP1, KIRREL2, GUCA1A, KCNK17, PGC, FRS3, TOMM6, PRICKLE4, KIAA1586, ZNF451, LOC100130849, IFNL1, IFNL2,
BCL7A, LOC100128682, ACP7, KDM4B, VSTM1, CAPNS1, TFPT, TARM1, TINAG, TSLIG3C, SPRED3, RASGRP4, GGN, PSMD8, FKBP9P1, SNORA15, CCT6A, PSPH, CLPSL2, DEF6, ZNF76, PPP1R14A, SPINT2, FANCE, RPL10A,
MEP1A, LINC00904, CD22, LOC400685, ZNF599, CLIP1-AS1, ZNF181, SCGB1B2P, SCGB2B2, WTIP, ZNF302, ADCY10P1, CLIP1, ZNF875, LRRC43, CHTF18, MSLN, FBXO9, TFAP2B, KCTD15, HIP1R, HCAR3, HCAR1, DENR, CCDC62,
LOC284412, ZNF30, SYNE4, SDHA, CCDC127, GSTA3, TMEM86B, BYSL, MED20, SYCN, NCCRP1, GMFG, LRFN1, IFNL3, MIR3973, FJX1, TAF8, PPP6R1, HSPBP1, BRSK1, TRAM2, PRPF31, CNOT3, LENG1, CAPN12,
TSEN34, ABCB9, OSCAR, NDUFA3, ADGRF4, OPN5, ADGRF2P, MRPS12, SARS2, FBXO17, FBXO27, LGALS7B, KIFC1, ZBTB9, LOC644189, KCNK6, YIF1B, C19orf33, CATSPERG, CHCHD2, NUPR2, PHKG1, SUMF2, LHFPL5, SRPK1,
POU6F2-AS1, MRPS17, ZNF713, CYP39A1, LILRB5, CFAP144P1, MIR5690, ARMC12, FFAR1, ZNF546, PSMC4, RTL4, TEAD3, SCUBE3, ZNF780A, ZNF780B, DYRK1B, MIR372, MIR373, MIR371B, MIR371A, ZNF784, DAXX, PFDN6, RGL2,
ZBTB22, TAPBP, MIR1275, MIR516B1, MIR518A2, MIR517C, MIR522, MIR521-1, SMIM29, MIR519A1, MIR527, MIR520H, MIR516A1, HMGA1, MIR518E, KIF6, RPS10, NUDT3, RPS10-NUDT3, PDCD2L, ZCCHC8, UBA2, GPI, GARRE1, SCGB2B3P,
CACNG6, GCM1, CILK1, LINC01502, PAEP, GSTA4, LCN1, OBP2A, SPDEF, MIR641, PACSIN1, VEGFA, GTPBP2, MAD2L1BP, RSPH9, MRPS18A, VPS37B, HCAR2, CEP72, SERTAD1, SERTAD3, LEMD2, MLN, LINC01016, KCNK5,
RSRC2, LCN9, SOHLH1, WDR46, B3GALT4, RPS18, SAYSD1, LEUTX, LOC285692, PTPRH, GSTA5, MIR4530, ZFP36, USP49, MED29, PAF1, PAK4, SAMD4B, SUPT5H, DLL3, TIMM50, PLEKHG2, RPS16, LGALS14, MDC1,
TUBB, FLOT1, IER3, TRAF6, SSC5D, SBK2, SBK3, ZNF628, NAT14, SHISA7, ISOC2, ZNF865, ZNF524, ZNF579, FIZ1, CLC, TMEM150B, LILRB1, LILRA2, LILRA1, LILRP2, IL11, KMT5C, COX6B2, GARIN5B,
TMEM190, HNRNPA1P10, TMC4, MBOAT7, LGALS4, TMEM250, UQCC2, EIF3K, C9orf163, INPP5E, SEC16A, ENTR1, PMPCA, TMEM14A, NFKBIB, CCER2, HNRNPL, ECH1, RINL, SIRT2, CLPS, PHF1, CUTA, MIR5004, BAK1,
LINC00336, GGNBP1, SNRPC, YAE1, LOC646999, NCR1, RALA, RPS16P5, MIR5685, VPS41, TCP11, CLPSL1, LRP1B, TULP1, CCDC106, ZNF581, ZNF580, PPARD, EPN1, NRM, PPP1R18, C6orf136, DHX16, ATAT1, FBL,
NLRP12, TNFRSF21, MAPK13, MYMK, MIR520E, MIR519E, MIR515-1, MIR515-2, MIR523, MIR525, MIR520C, MIR520A, MIR521-2, MIR519D, MIR526A1, MIR524, MIR520F, MIR517A, MIR520B, MIR518C, MIR518B, MIR518F, MIR526B, MIR1283-1, MIR519C,
MIR518D, MIR518A1, MIR1283-2, MIR519B, MIR516B2, MIR526A2, MIR516A2, MIR519A2, LAIR2, KIR3DX1, LAIR1, SPDYE1, LILRA4, ELOVL5, CDC42EP5, LENG9, TTYH1, LENG8, ZNF850, PSMA2, C7orf25, MRPL32, POLR2J4, UBE2D4, MRPS24,
URGCP-MRPS24, URGCP, MIR3943, BLVRA, LOC100506895, HIPK4, PRX, PLD3, DKFZp434L192, TJAP1, LRRC73, DLK2, XPO5, POLR1C, YIPF3, RASA4CP, POLH, PLA2G10, CCNP, TTC9B, UBAC1, LINC00957, OGDH, AEBP1, MIR4649,
TMED4, POLM, MYL7, DBNL, YKT6, PGAM2, POLD2, GCK, DDX56, BRPF3, MIR4749, PTOV1, UBE2S, SLC7A10, CEBPA, CEBPA-DT, CEBPG, KNTC1, LRP3, GLT6D1, C6orf132, ZNF383, COL11A2, RXRB, HLA-DPA1,
MIR219A1, HSD17B8, HCG25, VPS52, SLC39A7, RING1, LOC100131047, EPS8L1, ZNF479, DNAAF3, PPP1R12C, SYT5, DNPH1, TTBK1, ZNF318, SLC22A7, CRIP3, LGALS16, LGALS17A, EID2B, LOC100129935, EID2, SELENOV, TBCC, ATP6V0CP3,
LGALS13, BICRAL, PEX39, RPL7L1, CFAP251, MIR4751, TRIM44, ILRUN, KLHL31, LILRB2, MIR4752, RPL28, ABR, TMEM238, MYADM, ACTN4, INHBA, ITPR3, LGALS7, MAP4K1, SEPTIN14, LINC00265, MDGA1, CSTF3-DT, CSTF3,
SYNGAP1, TAF11, GPR141, SFRP4, EPDR1, STARD3NL, BLTP3A, NIPSNAP2, SLC26A8, MAPK14, PTCHD4, FCAR, MIR1323, MIR498, MIR512-2, MIR512-1, U2AF2, RPL7A, CACFD1, ADAMTS13, SURF1, SURF2, SURF4, SURF6, MED22,
SNORD36A, SNORD36C, SNORD36B, STKLD1, SNORD24, REXO4, SLC2A6, MIR1343, NLRP9, MIR517B, MIR520G, MIR520D, GTF3C4, ELF5, SFTA2, VARS2, MIR4640, DDR1, GTF2H4, C8G, LCNL1, CLIC3, PTGDS, LCN12, PAXX,
DPP7, TTF1, GCG, MUC21, FAM163B, FAP, GCA, DPP4, C11orf91, ZNF567, LRRC1, ZNF790, HLA-DMB, LSM14A, CACNG8, MIR935, HMGCLL1, PPIA, H2AZ2, MIR4657, MIR4674, DIPK1B, LCN8, SNHG7, LOC100128593,
LCN6, SNORA17A, SNORA17B, LCN15, LCN10, CCDC183, CCDC183-AS1, TMEM141, LOC650226, C19orf47, PAX6, CAMK2B, NUDCD3, CCDC167, RNF8, PIM1, MPLKIP, OBP2B, GBGT1, AKT2, AOAH-IT1, PPP1R26-AS1, CAMSAP1, KCNT1, MAP3K10,
BLVRB, NPC1L1, PTOV1-AS1, CACNG7, AGPAT2, EGFL7, MIR126, GLO1, LOC728752, ZNF566, DAAM2, FBXO3, GPATCH1, RHPN2, FAAP24, HLA-DOA, BRD2, NLRP4, TNNI3, PTK7, SRF, LOC729506, CUL9, EEPD1, PRPH2,
UBR2, MIR1200, FKBPL, EIF3M, RCN1, ATF6B, DEPDC7, SHKBP1, ETV7, BNIP5, TBC1D17, MIR4750, PKHD1, HLA-DQA2, ZNF529, ZNF382, ZNF260, SIGLEC16, DST, LILRB4, BRD3OS, RCN3, HIPK3, KLHDC3, GNMT,
KLC4, CNPY3, PTCRA, CMTR1, MEA1, RRP36, PPP2R5D, PEX6, CUL7, MRPL2, TRAF2, LINC00294, AJM1, EDF1, MAMDC4, RABL6, MIR4479, PHPT1, MIR4292, FBXW5, NLRP7, NME8, ZFP82, GRIN1, LRRC26,
MIR3621, DPRX, HLA-E, GNL1, PPIL1, ZMYND19, HLA-DMA, HCG27, FCN2, FCN1, MIR3689D2, MIR3689D1, MIR3689C, MIR3689B, MIR3689A, MIR3689F, MIR3689E, POU5F1, TCF19, CAT, HLA-C, CCND3, DDX31, BARHL1, ENTPD2,
MAN1B1-DT, LINC02908, FUT7, UAP1L1, NPDC1, ABCA2, MAN1B1, SAPCD2, MUC22, LOC401324, MUCL3, IFIH1, C6orf15, CDSN, ZNF790-AS1, LILRA5, KIR2DL3, SNORA9, SNHG15, PURB, MYO1G, ZMIZ2, COA1, NACAD, SNORA5A,
SNORA5C, SNORA5B, CDKN1A, RAB44, RNY5, MATCAP2, IGFBP3, IGFBP1, SEPTIN7P2, ADCY1, PPP1R26, RPS9, FASTKD4, HERPUD2, RALGDS, LOC401557, TBC1D22B, TMEM217, MED27, AOAH, FUZ, PNKP, SRSF3, MED25, ADM5,
RAMP3, MIR5088, CPT1C, PRMT1, BCL2L12, IRF3, NOSIP, PRRG2, TDRD12, NUDT19, SLC7A9, RGS9BP, AKT1S1, MIR663B, ZNF585B, SNORA70F, ZNF585A, PDCD5, SCAF1, NLRP13, RRAS, ZFAND3, PXT1, CCDC73, PRRG4,
PAX6-AS1, PRR12, NAT10, LMO2, GRM4, IZUMO2, MIR877, ABCF1, PPP1R10, CHST8, MRPS18B, PRR3, NDUFB2, NDUFB2-AS1, ADCK2, ADAM30, COMMD9, PSORS1C2, LOC400684, ZNF507, DECR2, DPY19L3, MKRN1, RYR1, FCGRT,
ABCC10, INHBA-AS1, MIR602, ZNF420, SNAR-D, SNAR-B2, SNAR-B1, ARL14EP, FSHB, EHMT1, ANKS1A, DPH7, ADAMTSL2, LTBP4, NHLRC4, PIGQ, STK38, CD44, NELFB, ANAPC2, RNF208, TMEM203, NRARP, NDOR1, CIMIP2A,
RNF224, SLC34A3, CYSRT1, STPG3-AS1, TUBB4B, TPRN, SSNA1, STPG3, PLPP7, TCP11L1, APIP, C6orf89, CBX3, NFE2L3, HNRNPA2B1, QRFP, ARRDC1-AS1, ARRDC1, SPACA9, LINC03103, CFAP77, TBX20, SETX, PSORS1C1, KIAA1549L,
SNORD62B, ZNF345, SNORD62A, PRRC2B, UCK1, POMT1, PSMB8, PSMB8-AS1, TAP2, CCM2, MIR3925, PSMD14, ANLN, GTF3C5, MRPS2, PIERCE1, MIR150, SNORD32A, SNORD34, SNORD33, RPL13A, RPS11, SNORD35A, SNORD35B, ZNF808,
CELP, SLC5A12, ODF2, CERCAM, ZNF473, TSKS, AP2A1, PI16, LIN7C, BBOX1, CCDC34, BDNF-AS, LOC284379, BRD9, LSM5, LOC100130673, ANKRD27, GRB14, LINC00293, ZNF813, PTGES2-DT, PTGES2, SLC25A25-AS1, BBLN, ZNF331,
TNNT1, LOC100287846, AIF1, TNXA, CYP21A1P, CYP21A2, TSHZ3, KCNC3, NAPSB, QSER1, MYH14, KDM7A-DT, PAMR1, NBPF7P, REG4, CAPRIN1, DENND2A, PHGDH, NACC2, ZNF137P, ZNF461, SMIM17, ZNF470, ZNF71, NOTCH2,
RNU6ATAC, GP6, ATF5, SIGLEC11, KCNA4, ZNF829, LRRC4B, ASPDH, JOSD2, EMC10, NR1H2, POLD1, GARIN5A, SPIB, NAPSA, GUSBP1, COBLL1, PRR35, SYT3, ADCY2, DCDC1, COQ4, SLC27A4, TRUB2, MIR219A2,
MIR219B, SWI5, URM1, GOLGA2, RCAN2, MIR4669, HLA-DRA, MRPL41, BIRC8, FAM90A27P, VN1R4, ZNF845, AIF1L, NLRP5, ZNF347, HLA-L, RPP21, TSBP1, DPY19L1, PSORS1C3, DBH, GLP1R, MIA-RAB4B, RAB4B-EGLN2, EGLN2,
SNRPA, RAB4B, MIA, NTNG2, BCL3, APOE, CEACAM16, TOMM40, NECTIN2, MRPS33, OR1L1, OR1J4, KDM7A, OR1J2, OR1J1, OR1L8, OR1L3, OR1N2, OR1N1, OR1L4, EHF, RPUSD1, MCCD1, GFI1B, MTCH1,
ZNF701, FIBIN, LINC00235, PLEKHF1, POP4, C19orf12, MIR4531, CEACAM19, FAM78A, SNORD84, MYO10, BDNF, ZNF697, RP9P, IMMP1L, IGSF23, B9D2, EXOSC5, TMEM91, BCKDHA, TGFB1, NFKBIL1, ATP6V1G2, NCR3, TNF,
LST1, LTB, LTA, TPM3P9, HLA-DPB1, ZNF180, HLA-DRB5, HSD3B1, SLC25A25, KCTD21, NAIF1, DNAH8, GPR21, MIR600HG, MIR600, MLIP-IT1, C4B, MIR4646, DXO, WHR1, APOM, LY6G5C, LY6G5B, CSNK2B, GPANK1,
C4B_2, C4A, C6orf47, MIR1236, ZBTB26, ZBTB6, SNX10, SNORD90, EEIG1, DPM2, PIP5KL1, MORN5, STRBP, NDUFA8, ZNF534, ZNF229, NLRP8, MIR5587, ZNF611, ZNF600, SLC37A3, MIR148A, GLE1, MIR601, CRB2,
LINC00662, LHX2, NME4, PGAP6, LOC100134368, ZNF835, ENTPD8, NSMF, NOXA1, ZFP28, TSC1, MICB, MIR4462, TRIL, SKAP2, HOXA10, HOXA7, HOXA6, HOXA5, HOXA4, HOXA3, HOXA2, HOXA1, HOXA9, HOTAIRM1,
HOXA10-HOXA9, HOXA-AS3, MIR196B, HOXA10-AS, MYBPC2, ZNF568, PEPD, MIR3176, CAPN15, CTNNA2, NR4A2, GAPVD1, OLFM1, SNHG6, SNORD87, CIZ1, MIR199B, MIR3154, ST6GALNAC4, ST6GALNAC6, GALP, BTNL2, ZNF717, ANKRD7, MIR4785,
VN1R2, RPS20, SNORD54, SOX17, MIR550A1, MIR550B1, SEMA5A, DKFZP434J0226, FLT3LG, ZNRF2, DKFZP586I1420, IGFL2, ABO, MOS, PIH1D1, ALDH16A1, KIAA0087, PNPLA1, ZNF665, NUMBL, COQ8B, PDHX, MIR550A2, MIR550B2, LINC00997,
ZNRF2P1, FIBCD1, AK8, OR2A5, ACTMAP, SARDH, SBF1P1, SLC4A10, CRHR2, GARS1, LOC401320, GGCT, CBLC, APOC4-APOC2, RELB, CLASRP, APOC4, APOC1, APOC1P1, ZNF296, TRAPPC6A, GEMIN7, PPP1R37, BCAM, APOC2,
BLOC1S3, EXOC3L2, CDH18, PRSS37, OR1B1, OR1L6, OR1Q1, OR5C1, OR1K1, SSBP1, WEE2, DENND11, WEE2-AS1, GSTA2, PRR15, TRIM40, TRIM10, TRIM15, LHX6, TRIM26, ZNF321P, ZNF320, TBR1, ZNF536, CEL,
FGD2, SLC1A2, MUC15, EMBP1, BRD3, TCEA1, RP9, CDH12, AGPAT1, RNF5, EGFL8, PPT2-EGFL8, PPT2, LOC100507547, PRRT1, LINC01289, CLEC2L, DDX39B, SNORD117, KLRG2, FMC1, LOC100505835, MIR610, ERMN, CYP2S1,
LOC100129148, LUC7L2, FMC1-LUC7L2, LINC00622, F2RL3, CYP2A13, SIN3B, AXL, DPY19L1P1, B3GNT8, ERICH4, DMAC2, AVL9, ATP6V1G2-DDX39B, AQP1, INMT, ACVR1, CFB, SNORD48, EHMT2, HSPA1B, SLC44A4, NEU1, SNORD52, ZBTB12,
C2, SNHG32, LY6G6C, LY6G6E, LY6G6D, VWA7, CLIC1, MPIG6B, DDAH2, VARS1, LY6G6F, ABHD16A, SAPCD1, MSH5-SAPCD1, MSH5, GHRHR, HLA-B, ANKRD30BL, TNXB, SKIC2, NELFE, PDCL, RC3H2, COPS5, ZNF880,
ZER1, MIR643, ZNF528, PTGS1, MRRF, RBM18, NR2F6, OCEL1, GPD2, CHCHD7, SDR16C5, ZSCAN5B, CYP2B7P, MRPL34, USHBP1, USE1, ANKLE1, BABAM1, ABHD8, ZNF542P, DDA1, GTPBP3, ANO8, ZSCAN5A, LINC02907,
RAB19, MRPL28, ZNF582-DT, ZNF583, ZNF667-AS1, ZNF471, NEUROD6, ITPRID1, C8orf44, VCPIP1, LINC02860, RXRA, LINC00906, WDR5, LOC100506497, ZNF610, IFI30, PIK3R2, MRPL15, LYPLA1, CLEC11A, IFT56, MIR4468, ZC3HAV1L, TMEM213,
C19orf81, ZC3HAV1, TRIM24, PPP2R1A, MVB12A, BST2, RABEPK, HSPA5, ZNF836, RP1, DNM1, ZNF616, CDK13, PLVAP, MIR2861, CDK9, MIR3960, FPGS, AK1, MIR4672, CFAP157, MIR3911, PTRH1, STXBP1, TTC16,
SH2D3C, TOR2A, TCF24, SYMPK, NANOS2, PPP1R42, HCG23, ZNF415, NXNL1, FOXA3, ZNF444, DKKL1, ZNF787, ZNF677, NUP214, FIGN, MPPED2, RPL35, WDR38, FKBP14, ALG8, MTURN, NDUFC2-KCTD14, NDUFC2, IGFL1,
IGFL3, C9orf78, SLC17A7, GFY, PTH2, KBTBD2, NPBWR1, TMEM68, TGS1, ALKAL1, OR2A25, OR2A2, OR2A12, OR2A14, HAO2, PGLS, ITPKC, SLC27A1, OLFML2A, PLAG1, RPL18A, JAK3, SNORA68, MAP1S, MIR3188,
JUND, CSPP1, LRRC25, MIR3189, GDF15, CLPTM1, PGPEP1, LSM4, NKPD1, TAS2R4, TAS2R5, TAS2R3, MIR4673, OR9A4, CLEC5A, AGK, TRIM31, IRF2BP1, ADGRD2, NR5A1, CYP7A1, MYPOP, MIR550A3, ZNF765, GOLGA1,
ARPC5L, URI1, LINC00968, PODXL, AGER, PBX2, GPSM3, PVR, NT5C3A, RAB11FIP3, ZNF578, RNU6-16P, DNLZ, CARD9, ZNF473CR, GSTA1, KCNN1, MYBL1, LGR4, RRS1-DT, ARRDC2, VXN, UNC13A, KIF18A, MPV17L2,
SPTBN4, TRIM55, UQCRFS1, LINC00967, CRH, UPP2, HNRNPUL1, CCDC97, ACVR1C, INMT-MINDY4, MINDY4, ZNF761, BPNT2, CYTIP, HSPA1A, HSPA1L, LSM2, NOD1, LCN2
